Organism: Homo sapiens
Source: Harmonizome dataset TISSUES Text-mining Tissue Protein Expression Evidence Scores
Set type: tissue
Association: protein-tissue associations from automated text-mining of biomedical literature
Measurement: association by text-mining

Genes (312):
CRP, MS4A2, ALB, PFN4, AGAP3, PFN2, PFN1, CD79A, MMD, FN1, NRL, LYZ, ACP3, LTF, CST3, MB, FTH1, FTL, CSN1S1, LAMP1, STX2, NDUFA5, MPO, GUSB, CNDP2,
ITGAM, ST8SIA2, TNF, TF, B2M, CD4, STX1A, CD63, CAT, CTSD, LAMP2, TES, SERPINC1, COX7C, FLYWCH1, SCGB1A1, FDPS, PLG, CSF2, OR2B2, LPO, TSPO, SOD2, VWF, MRC1,
NALF2, SAA1, FUT2, ALPG, ALPL, IL1B, ALPP, EEA1, MMGT1, DECR1, LAP3, IL6, OPRPN, F2, FAM3C, ZMYM2, CR1, KLHL27, SUMF2, PRG4, MGAT4C, ICAM1, SERPINA2, RAB22A, SEBOX,
DNAH8, PRSS21, SPAG7, TMC6, SRP19, PDC, MGAM, EDA, QPCT, P4HTM, C1QL3, FCGR1A, AFP, ANXA5, MPV17L, CPVL, CD68, IL1A, SERPINF2, MUSTN1, TFRC, EXTL3, CLEC7A, FLOT1, HCK,
UBR5, CD86, ITGA2, SEPTIN11, DIABLO, RILP, GJB6, CD83, PNMT, SRP14, INS, SKAP2, FCGR3A, CBR4, NUDT5, CDC42EP5, CD80, IMMT, FARSA, HPR, POLR1A, SYNRG, SCARB2, F3, TGFB1,
SCARB1, NIPSNAP1, ITGAL, CD36, IL13RA2, KNG1, FUT4, STX12, AGFG2, TH, SERPING1, IL31RA, TAC1, HP, PDCL, CALM3, CALM2, CALM1, ARHGAP44, DBH, TAF1, PTPRC, OSBPL3, LIPA, NT5E,
C5AR1, CELA3B, C1S, BEND3, INTS11, APOB, CD9, HLA-A, CCL3, TSKU, AKAP13, CDIPT, ELANE, C1QB, SRP54, DHPS, RAB7A, CPE, TRIM37, TLR2, FCER2, PTBP2, CDC42, FLG, ITGA2B,
RNF112, TG, PRRC2A, DTNA, CTSH, BCAS2, OTOR, CTSS, ALK, G6PD, TCN2, HLA-DQB3, RAB5C, AFF2, PIK3C3, GGT1, F8, ZFYVE9, FOS, SEPTIN5, PFDN4, NUCKS1, MMUT, SELL, ERF,
P2RX7, RNASE3, IL2, LGALS3, LARS1, SLC25A31, HLA-DRB1, OVGP1, PF4, VPS13D, PLPP1, AMPD2, PROS1, TUBA4A, RAC3, ZNF346, PPP1R14A, RAC1, FGR, BCAS1, PMVK, C1R, ODF2, MASP1, SNHG12,
AHSG, COBL, ARSI, LTA, HCCAT5, MVK, SLC75A1, VTI1B, INA, HSP90AA1, A2M, FCSK, STX3, HLA-B, LIM2, RPE65, ARMC9, DNASE1L1, VAMP3, SLC11A1, GGT2P, EYA4, SERPINA4, SELP, PSG9,
RNF19B, MAPK6, ARFGEF2, FBXO42, POLG2, TPI1, RICTOR, CD40, BIN3, CALCA, AVEN, GLB1, PPAN, SCGB3A2, IQGAP2, CELA1, HCRTR2, M6PR, CPSF3, SERPINE1, BTNL2, NPFF, GRIK2, THBD, CHURC1,
ALDH4A1, EXOC7, NCR3, CYP4V2, MERTK, PIGG, CLEC3A, RBPJL, HLA-C, SLC6A6, IL4, ANXA2, MMAB, ACP2, CXCL8, ARHGAP5, SCP2, AK1, LPAR5, PARP14, SGPL1, CSH1, POMC, PLAUR, CLEC2B,
NME3, NME4, CLEC10A, ITGAX, COASY, CTRB2, LCK, APOH, TLR4, LPP, PRSS58, RLBP1

Set: latex
A milky usually white fluid that is produced by cells of various seed plants (as of the milkweed, spurge, and poppy families) and is the source of rubber, gutta-percha, chicle, and balata. (BRENDA Tissue and Enzyme Source Ontology, BTO_0000710)
